Organism: Mus musculus
Source: DIANA-TarBase v9

Targets supported by HITS-CLIP (1):
Ap3d1

microRNA: mmu-miR-3070-5p
